# pore complex (GO:0046930)

Organism: Rattus norvegicus
Source: miEAA, GO Annotations indirect mature

microRNAs (5):
- rno-miR-1-3p
- rno-miR-15b-5p
- rno-miR-16-5p
- rno-miR-29a-3p
- rno-miR-34a-5p
